SPATA8 (Homo sapiens): relations recorded in curated interaction databases

SPATA8 interacts with ADAMTSL4 (IntAct/BioGRID) [PMID 25416956]; CMTM5 (IntAct/BioGRID) [PMID 25416956]; COL8A1 (IntAct/BioGRID) [PMID 32296183]; CYSRT1 (IntAct/BioGRID) [PMID 32296183]; EFEMP2 (IntAct/BioGRID) [PMID 32296183]; FHL3 (BioGRID) [PMID 21516116]; GMFG (BioGRID) [PMID 33961781]; GOPC (IntAct/BioGRID) [PMID 25416956]; GRN (IntAct) [PMID 32814053]; HNRNPF (IntAct/BioGRID) [PMID 32296183]; HSPB1 (IntAct) [PMID 32814053]; KRTAP10-1 (BioGRID) [PMID 25416956, 32296183]; KRTAP10-3 (BioGRID) [PMID 25416956]; KRTAP10-7 (IntAct/BioGRID) [PMID 25416956]; KRTAP10-9 (IntAct/BioGRID) [PMID 25416956]; KRTAP6-2 (IntAct/BioGRID) [PMID 32296183]; KRTAP9-2 (IntAct/BioGRID) [PMID 25416956]; MDFI (IntAct/BioGRID) [PMID 25416956, 32296183]; MKRN3 (IntAct/BioGRID) [PMID 32296183]; MLH1 (IntAct/BioGRID) [PMID 32296183]; MTUS2 (IntAct/BioGRID) [PMID 25416956, 32296183]; NBPF19 (BioGRID) [PMID 32296183]; NOTCH2NLA (IntAct/BioGRID) [PMID 25416956, 32296183]; NOTCH2NLC (IntAct) [PMID 32296183]; PEX1 (IntAct) [PMID 32814053].
SPATA8 interacts with PLSCR1 (IntAct/BioGRID) [PMID 25416956]; PSMA3 (IntAct/BioGRID) [PMID 25416956]; PSMG1 (IntAct/BioGRID) [PMID 28514442, 33961781]; PSMG2 (IntAct/BioGRID) [PMID 28514442, 33961781]; PSMG3 (IntAct/BioGRID) [PMID 28514442, 33961781]; RBPMS (IntAct/BioGRID) [PMID 21516116, 25416956]; RNF11 (IntAct) [PMID 32814053]; RPUSD2 (IntAct/BioGRID) [PMID 28514442, 33961781]; TEKT4 (IntAct/BioGRID) [PMID 32296183]; WFS1 (IntAct) [PMID 32814053]; ZNF76 (IntAct/BioGRID) [PMID 32296183].